Organism: Homo sapiens
Source: Harmonizome dataset GO Biological Process Annotations
Set type: biological process
Association: gene-biological process associations from curated gene annotations
Measurement: association by literature curation

Genes (8):
- ALDH1A2 (aldehyde dehydrogenase 1 family member A2)
- BCO1 (beta-carotene oxygenase 1)
- LRAT (lecithin retinol acyltransferase)
- PPARD (peroxisome proliferator activated receptor delta)
- RBP1 (retinol binding protein 1)
- RBP2 (retinol binding protein 2)
- RLBP1 (retinaldehyde binding protein 1)
- RPE65 (retinoid isomerohydrolase RPE65)

Set: vitamin a metabolic process
The chemical reactions and pathways involving any of the vitamin A compounds, retinol, retinal (retinaldehyde) and retinoic acid, all of which are derivatives of beta-carotene. (Gene Ontology, GO_0006776)
Link: http://amigo.geneontology.org/amigo/term/GO:0006776
